# Convulsive Seizures

Organism: Homo sapiens
Source: Enrichr library DisGeNET
Set type: genes associated with a disease
Resource: https://www.disgenet.org

Genes (108):
ABAT, ABCB1, ABCC2, ACAT1, ACHE, ADORA2A, ADRA1B, AGT, ALAD, ALDH5A1, ALPL, APEX1, APOE, ATP7A, BCHE, BDNF, CAT, CCK, CDKL5, CHAT, CHRM1, CHRNA3, CHRNA4, CHRNA5, CHRNA7,
CHRNB4, CLN3, CLU, CNKSR1, CNNM2, CNR1, CRH, CYP11A1, DRD1, DRD2, DRD3, ERG, FAAH, FGF2, FOS, FOXG1, GABRA5, GAD2, GAMT, GHRL, GNB3, GRIK1, HCN1, HTR1A, HTR1B,
IDH2, IFNB1, IL1B, IL6, IMPA1, INS, KCNA2, KCNJ11, KCNQ2, LEP, LETM1, MECP2, MIB1, MPDZ, MT3, NGF, NGFR, NOS1, NOS2, NPY, NRP2, OPRK1, OPRM1, OXT, PAM,
PDYN, PIGM, PLK3, PLPPR1, PNKP, POLG, POMC, PRKCD, PRNP, PTGS2, PVALB, RBFOX1, REST, SCN1A, SCN8A, SIGMAR1, SLC12A5, SLC17A7, SLC1A1, SLC2A1, SLC30A1, SLC6A1, SLC6A2, SLC8A1, SLC8A3,
SOD2, SST, SSTR2, SYN2, TCF4, TRH, TSC1, TSC2
